Organism: Caenorhabditis elegans
Source: Alliance of Genome Resources curated wild-type expression

Genes expressed here (2):
- egl-18 (Putative transcription factor egl-18): (Nematoda Life Stage, in situ reporter) PMID:11532911
- elt-6 (Transcription factor elt-6): (Nematoda Life Stage, in situ reporter) PMID:11532911

Structure: ABarpaaapa
embryonic cell
Identifier: WBbt:0006252
Parent terms: is a embryonic cell
